regulation of lysosomal protein catabolic process
Macaca mulatta, Gene Ontology annotations

Any process that modulates the frequency, rate or extent of lysosomal protein catabolic process.

Identifier: GO:1905165
Synonyms: regulation of cellular protein breakdown in lysosome; regulation of cellular protein catabolic process in lysosome; regulation of cellular protein catabolism in lysosome; regulation of cellular protein degradation in lysosome; regulation of lysosomal protein catabolism; regulation of lysosomal protein degradation
Parent terms: is a regulation of protein catabolic process in the vacuole
Regulates: regulates lysosomal protein catabolic process
Child terms with annotated genes: negative regulation of lysosomal protein catabolic process (2); positive regulation of lysosomal protein catabolic process (4)
Aspect: biological process
Evidence codes: IEA electronic annotation

Genes annotated directly (1):
- ATP13A2 (ATPase cation transporting 13A2): involved in, IEA

Further genes annotated to more specific terms (6):
MARCHF2, LDLR, USP8, LRP1, LAPTM5, LAPTM4B
